Pancreas Female 40-49
Homo sapiens, Enrichr library GTEx Tissues V8 2023

Set type: genes expressed above or below average in a tissue or tissue sample
Resource: https://gtexportal.org/home/

Up-regulated or higher (100):
AKR7A3, AMY1B, AMY1C, AMY2A, AMY2B, ANXA4, AQP12A, AQP12B, AQP8, ASCL5, BHLHA15, BNIP3, CEL, CELA2A, CELA2B, CELA3A, CELA3B, CFTR, CLDN10, CLPS, CLPSL1, CLPSL2, CPA1, CPA2, CPB1,
CTRB1, CTRB2, CTRC, CTRL, CUZD1, CYP3A43, EPB41L4B, ERICH5, ERO1B, ERP27, FAM3B, FBXW12, FKBP11, G6PC2, GATM, GCG, GLP1R, GNMT, GP2, GPHA2, GPR119, GPR150, GUCA1C, HOMER2, IAPP,
IL22RA1, INS, KCNK16, KIRREL2, KLK1, LENG9, LHFPL5, MNX1, NR5A2, ONECUT1, OR10G4, OR4D5, OR8D4, P4HB, PDIA2, PDX1, PGGHG, PKHD1, PLA2G1B, PNLIP, PNLIPRP1, PNLIPRP2, PRDX4, PRSS1, PRSS16,
PRSS2, PRSS3, PTF1A, RBPJL, REG1A, REG1B, RNF186, SCTR, SEL1L, SERPINI2, SLC16A12, SLC30A2, SLC30A8, SLC38A5, SLC39A5, SLC43A1, SLC4A4, SPINK1, SPSB4, SYCN, TECPR1, TMED6, TMEM97, TPST2, XBP1
